Gene set: lytic vacuole organization (GO:0080171)
Species: Caenorhabditis elegans
Database: WormEnrichr library Coexpression Predicted GO Biological Process 2018
Set type: genes predicted for the term from their co-expression with genes already linked to it

Genes (200):
abi-1, acly-2, aka-1, apc-17, app-1, apr-1, ari-1.4, C01F1.6, C04B4.2, C17G10.1, catp-6, cdc-25.1, cdc-48.1, ced-3, ced-7, cep-1, cgh-1, clk-2, cpar-1, cpb-3, cpg-1, cpg-2, cpna-3, crml-1, cyb-2.2,
cye-1, cyp-31A2, cyp-31A3, czw-1, dab-1, daf-18, dagl-2, daz-1, dna-2, drp-1, drsh-1, edc-3, efa-6, egg-4, egg-5, ego-1, eif-2A, elli-1, F25G6.9, F26F2.7, F44E7.4, F52B5.2, fcho-1, fem-3, gex-3,
gfat-2, gla-3, gld-3, glp-1, gon-14, gon-4, gpa-16, hcp-1, him-1, him-17, him-6, hira-1, hop-1, hpo-9, hpr-17, hrde-1, hsr-9, hxk-1, icp-1, ifet-1, ikke-1, ima-1, ima-2, imb-2, imb-3,
ints-1, ints-2, inx-22, isw-1, K12D12.5, kca-1, kin-4, klp-19, lem-3, let-99, lex-1, lin-45, marc-3, meg-1, meg-2, meg-3, meg-4, mes-1, met-2, mex-1, mex-5, mex-6, mogs-1, mre-11, mrp-4,
mrp-7, msh-2, msh-6, mut-14, mut-7, nasp-2, natc-1, nfx-1, nmy-2, nos-1, npp-10, npp-14, npp-15, npp-21, npp-3, npp-6, npp-9, nprt-1, ntl-2.2, ocrl-1, oma-2, orc-1, pak-2, par-3, par-4,
pash-1, patr-1, pgap-1, plk-1, pms-2, pold-1, pole-1, prg-1, psme-4, ptr-2, puf-3, puf-5, puf-6, puf-8, pup-2, ran-3, rbg-3, rcor-1, rga-3, rict-1, rme-2, rml-1, rnp-8, rod-1, rpn-1,
rpn-2, rpn-5, rrf-3, rtel-1, sart-3, sel-5, sep-1, sin-3, sinh-1, snpc-1.2, spd-5, spn-4, sqv-5, sqv-6, sqv-7, srgp-1, such-1, sun-1, szy-4, T05H10.1, T12C9.7, T16G12.6, tbc-2, tbc-9, tbcd-1,
tdc-1, tim-1, tra-2, uba-1, ubr-5, ufd-3, unc-71, usip-1, usp-46, usp28, vacl-14, vha-7, vps-16, vps-35, wago-4, wee-1.3, wrn-1, xpf-1, Y57A10A.31, zif-1, zipt-7.1, ZK973.1, zwl-1, zyg-11, zyg-9
